HOXD11 (homeobox D11)
Homo sapiens, ChEA3 tissue library, circulatory

Content: genes co-expressed with the factor in samples of this tissue

Co-expressed genes (300):
C1QL1, KRT8, KREMEN2, FBXO2, MNX1, UGT2B7, VSTM1, S100A2, NOTUM, RASGEF1C, C1QL4, LARGE2, CATSPERZ, CD70, TINAG, AP1M2, LSR, TERT, LRRN4, MANEAL, TP73, CSPG5, INSM2, ZBED10P, NBEAP3,
PDZK1IP1, MAD2L2, H2AB3, PAX2, NCOR1P1, GJB3, LRTM2, CDRT15P10, MT1JP, PKP3, CA10, KCTD14, PDZD4, BRSK2, ARHGEF16, BEGAIN, TMEM52, PROC, USP43, KISS1R, NEUROG2, ZIC2, NETO1, HUS1B, AC007325.4,
KIAA0319, ADGRB1, PRSS22, RARRES2P6, GALNT14, LY6K, CITED4, SPINT2, RHEBL1, KRT32, UCN2, CAPSL, CLPSL2, ZBED2, PHF21B, CDC42BPG, SEPTIN14P12, FAM241B, CNFN, CCNO, RBM11, PKMYT1, CDT1, HENMT1, CAMSAP3,
CRYBG2, STRA13, KHDC1L, RTN4R, SLC48A1, WFDC2, OTX1, MATN4, DLX1, RP13-726E6.2, SERPINA6, MYBL2, TRIML1, KIF2C, RAP1GAP, ENO1, RIPK4, FAHD2B, PRR5-ARHGAP8, IL22RA1, NUDT1, HMSD, E2F1, MAPK8IP2, FBXL16,
RP11-501C14.7, DDX27, HSD17B10, GAD1, ITPKA, RECQL4, ACTR5, MT1XP1, KIRREL2, TRAIP, SYP, CLDN9, ACOT1, CYC1, GPRIN1, MT1E, ZNF593, FAM81A, TRIM7, RAB19, RIMS3, SPDEF, IRX2-DT, FAM43B, OVOL2,
RBFA, APOBEC3B, CTSV, NSUN5, RPS6KA1, BAIAP2L1, CHMP1A, DLL3, PQBP1, H2AB2, CATSPERQ, ADORA1, NCAPH2, HNF1B, BCL2L12, CLPTM1L, GPR3, NELFCD, TMEM191B, UBE2S, SHISA8, MT2A, KRT16, GSS, POU5F1,
CFAP144, LHX1, CFAP73, LRRC61, DRC10, MCIDAS, CYP4F29P, E2F2, CORT, GRIN2C, GPRC5D, C19orf33, CFAP90, HOXC13, C11orf86, ASPNAT, LBX1, PLEKHG4B, RP4-800M22.1, EGR4, MVD, XK, TOMM40, ADM5, NRG2,
SFN, NMU, SPATA33, RHOV, OR2B6, PPFIA3, HSD11B2, DMKN, DBNDD2, SUV39H1, IFNLR1, TIMM17B, GREP1, PDF, HMGB2P1, CDK5RAP1, DUSP9, PRKCZ, UBE2C, F12, ADRM1, ELFN1, AUNIP, SYNGR3, WDR62,
KRTAP2-4, DISP3, FAM209A, GRB7, STK32C, ATAD3B, CIB2, ROPN1L, EPHA6, KCNK7, LAGE3, SMIM45, TUBB8, SYNGR4, LA16C-60H5.7, SLCO4A1, TGM4, TK1, BRD9, GALR2, GLTPD2, HSPBP1, HES6, PADI1, KLF14,
PIMREG, AC009133.22, ATOH7, TUBB8B, MTG2, HOXD10, FAM25A, CDCA5, RRP1, MAP7, BOP1, PAFAH1B3, SLC29A2, SNRPB, RP5-1073F15.1, ABCC6P2, RP1-34B20.4, IGFL1, ZNF602P, NMD3P1, TUBB7P, F8A1, RP11-109N23.6, KRT18, CTNNBL1,
CTAGE8, B4GALNT1, ACAA2, ATAD3A, H2AX, TMEM89, ECI1, RIPPLY2, CCNE1, S100A6, MISP, GJB7, SYT8, DNAI1, DDR1, PRPF6, CENPV, TRIP13, SSTR5, DHDH, PLP2, RHOF, AC004556.1, TIGD3, WRAP53,
TTC23L, RRP9, ACD, HMCES, ERI3, IDH3B, LY6D, ORC1, UQCRC1, SAC3D1, AKR7A3, IRX5, TGFA, EBI3, NFS1, TTC9B, FOXRED1, ENTPD2, COCH, WWOX, TSEN54, KAAG1, COL26A1, PAQR4, DKKL1
